Irf4 (interferon regulatory factor 4) (part 2 of 4)
Mus musculus, TFLink, small- and large-scale evidence

Targets, continued:
Sgo2, Map4k3, Trim8, Steap1, Btc, Cry2, Skp2, C1qtnf1, Snrpd2, Sphk1, Lsm6, Ogdh, Mcfd2, Zbtb8b, Arid3b, Snx1, Aven, Lyzl1, Gdf11, Pus3, Grina, Pld4, Mid1ip1, Cabyr, Spata31d1d,
Imp4, Usp9x, Gabbr1, Dglucy, Dlst, Resf1, Ext2, Dusp11, Pex19, Dnajb4, Atic, Cers4, Rps6kb1, Rnf139, Prr11, Zfp658, Tnfrsf13c, Picalm, Sh3rf2, Il12b, Cnga1, Srrd, Fbxl19, Caml, Ssr1,
Ppil1, Sowahb, Ulk2, Tyms, Nfe2l3, Jmjd4, Gprin3, Wdsub1, Pbk, Tsen15, Armc6, Tyw2, Rictor, Sgk2, Tgfbr1, Aarsd1, Cdc73, Ccnf, Dhrs11, Rexo2, Ddx47, Uckl1, Gh, Nif3l1, Cetn3,
Akap17b, Slc68a2, Pbx3, Ube2t, Ebf4, Ftsj3, Atg4a, Slc2a9, Immp2l, Nqo1, Gm10961, Pdrg1, Hmcn2, Tmem135, Trim71, Ctsc, Sema6a, Traj26, Lrrc9, Cyp26a1, Hbegf, Rab39b, Usp30, Sdhaf2, Prorsd1,
Slc49a4, Cripto, Sat1, Rassf7, Exosc1, Psd4, Chrnb1, Tmem43, Gm29609, Chst15, Mrpl55, Mtx3, Slc5a5, U2af1l4, Plppr4, Mst1, Rmdn1, Slc6a6, Plpbp, Amfr, Zfp362, Ell3, Arpc4, Gm27029, Tmem214,
Pck2, Copa, Atp2b2, Avl9, Rnf115, 2310061I04Rik, Comtd1, Cartpt, Stkld1, Adgrb2, Bri3bp, Atp2b1, Rabl3, Neurl4, Mecom, Nufip2, Pebp1, Fam117b, Zfp821, Gatad2a, Tor4a, B430218F22Rik, Pld2, Cenatac, Coro2a,
Ccdc12, Dcaf8, Uhrf1, Get4, Zfp777, Gja4, Pak4, Gm20431, Otud6b, Col2a1, Hus1, Mterf3, Klrb1b, Slc25a24, Babam2, Zfp120, Iws1, Apeh, Pstpip2, Espl1, Smim11, Drc4, Wrap73, Vdac1, Dock4,
Yju2, Pkmyt1, Faf1, Iscu, Trav2, Trmt10c, Lemd3, Serpinb2, Rnd2, Cdk13, Serpinb8, Il16, Dtymk, Macf1, Ttc17, Mtmr1, Rabgef1, Arl8b, Mrpl42, Thada, Trem3, Parp14, Rnase4, Fam193b, Rab7,
Snx8, Nbn, Dennd6b, Vav2, Itfg2, Flvcr2, Cerkl, Taf4, Rock2, Adh5, Mapre2, Boll, Gng10, Gpr161, Tnfsf13b, Igkv1-131, Zfp87, Hipk1, Mical2, Dnajc15, Mga, Dpp9, Retreg3, Nwd1, Elfn1,
Rgs2, Ap4s1, Samd11, Gm43191, Traj4, Alg13, Shoc2, Mrps34, Bacc1, Tars1, Nsun3, Cnot9, Misp3, Dhcr7, Osbpl11, Nudt17, Rad52, Psip1, Tspan13, Mterf1b, Ssh2, Cfap210, Hey2, Mettl3, Xtbd1,
Atp4a, Sh3bp5, Alg11, Lrp5, Ssx2ip, Smndc1, Prdx1, Jcad, Cyld, Tmem231, Cdk12, Higd1a, Ctnnal1, Pde6a, Acvr1, Cd40lg, Bola2, Pten, Fbxo24, Xpot, Psmc5, Tdrd5, Evi5l, Zfp458, Rep15,
Tbc1d30, Rps28, Josd2, Psmf1, Cops9, Alms1, Ncstn, Cdc42, Itgax, Tacc3, Frat1, Dnah1, Ly96, Ttll5, Wnt11, Psme2, Cdk5r2, Gm19426, Fbxw7, Fcsk, Serinc4, Csrp1, Map1s, Pcdhgc5, Kdm6b,
Clec12a, Dnajc3, Ufsp1, Castor1, Brcc3, Myo15b, Zfp346, Rbm47, Gclc, Eapp, Acsl4, Trim24, Pcbp2, Creb1, Trim40, Cenpu, Oxnad1, Nutf2, Atp5mc1, Sdr39u1, Slc25a22, Abtb1, Cacnb3, St6galnac3, Kif19a,
Atxn7l1, Npat, Cstf2t, Dpp8, Podxl2, Srp14, Trmt10a, Naa38, Igkv12-46, Osbpl1a, Gnao1, Mpv17, Med19, Bbs1, Pcdh1, Lims1, Crlf2, Xkrx, Pls1, Il1a, Cerk, Alkbh2, Fuom, Tuba1a, Foxj1,
Wdfy4, Fitm2, Rbm15b, Klhl10, Smpdl3a, Cdkn2c, Sync, Med8, Rpl35a, Alcam, Spindoc, Med7, Amigo3, Insr, Rpl10a, Fcgr1, Srp9, Tfap2c, Mrpl57, Rnf8, Ssc4d, Skp1, Naa60, Mrpl36, Cdkl4,
Armcx3, Igkv1-35, Ppp4r4, Cnrip1, Lnpk, Septin10, Odf2l, Ephb2, N4bp2, Hgs, Cdh2, Kifc5b, Sdhd, Ripor1, Eif3l, Slc9d1, Tox, Nt5c1a, Lama5, Actr2, Eif2a, Slc66a3, Lgals7, Galnt11, Hspa13,
Gprc5a, Aldh1l2, Snai2, Scn2b, Cdc50b, Usp40, Rbp1, Tmem35b, Gadd45g, Zer1, Cyp2d22, Timm8b, Supt3, Ccng2, Xbp1, Mex3b, Bnipl, Bcap29, Rbms3, Sc5d, Spryd3, Vegfb, Dhx9, Tmem263, Atr,
Gm10300, Bcar1, Micu1, Mcrip2, Arhgap10, Tnfrsf13b, Zfp276, Creb3, Eef2, Itgb3, Piezo1, Nthl1, Tdrkh, H2-Eb2, Igkv14-111, Chchd4, Dgkd, Smyd3, Taf4b, 6820408C15Rik, Dhrs3, Carnmt1, Asf1b, Ivns1abp, Brd9,
Gnai1, H2bc14, Oaf, Sdc4, Cpeb4, Dusp2, Tab1, Iffo2, Cibar1, Bag3, Garre1, Tns2, Csnk1e, Mrpl17, Mrpl45, Crebrf, Col6a3, Faah, Acp5, Akr1c18, Vstm2l, Slc60a1, Gm37988, Ninj2, Tmem179,
Fam184b, B3gnt9, Atp8a1, Ssbp4, Coro1a, Vwa5a, Rbm45, Pigg, Trim32, C2cd4c, Tor2a, Vrk3, Trim25, Igf2bp3, Irag1, Eid2b, Frem1, Prr15, Zfp54, Cdr2, Mtm1, Itgb4, Sack1d, Mrpl50, Apol7e,
Ubash3b, Cdpf1, Ercc3, Hps5, Cep192, Pdgfc, Rps9, Pif1, Wdr43, Grcc10, Itsn2, 4933406P04Rik, Zfhx2, H1f2, Angel1, Smim35, Cnppd1, Arhgdig, Khdc1c, Iars2, Stk11ip, Pcid2, Tpmt, Atpaf2, Rnf111,
Cfap44, Zglp1, Igf2, Glis3, Nfkb2, Pltp, Dmp1, Slc52a2, Fbxl4, Gm9955, Celf1, Insc, Coa4, Trpm6, Tceanc, Laptm4a, Ybx1, Prr3, Itpr3, Eef1akmt2, Ipo5, Tmem242, Slc22a23, Polr2k, Pomt1,
Pcdhga6, Mis18a, Rpl23, Dusp6, Gm3086, 2510039O18Rik, Gm20715, Tppp, Zfp365, Hoxb7, Por, Eif1ad7, Ly6d, Cyfip2, Oat, F11r, Cacnb4, Mrps21, Sympk, Polr2l, Tmppe, Ppa2, Rpl24, Zfp518b, Alg9,
Slc37a2, Itm2c, Dnai1, Lrp1, Il9, Dyrk1b, Rrs1, Trnt1, Snx32, Tll2, Ptprn2, Cacul1, Serpina3f, Plxdc2, Auh, Fam168b, Sag, Ift25, Itga9, Mbtd1, Popdc2, Tmed2, Vma22, Proc, Pias1,
Fam53c, Dgcr2, Taf6, Ctnnd1, Kcne3, Krtap19-9b, Dnmt3b, Atp6v1c2, Snrpb2, 9430069I07Rik, Rps15a, Cyth2, Slc36a1, Dusp1, Chst14, Zmynd19, Bcas2, Chmp7, Il1rl1, Tdrp, Tlcd3a, Slc48a1, Retsat, Timm50, Pdia3,
Poglut3, Elfn2, Il27, Zfp280b, Gm28043, Il12rb2, Mpc1, Slamf9, Cdkn2aip, Nup50, Slc25a26, Copz1, Get3, B3gnt2, Cers1, Zfp941, Odad3, Fam110c, Rabac1, Lrrc8b, Ciart, Cdc25b, Pgbd1, Cox15, Uchl5,
Smap1, Tubb4b, Tns4, Zfp605, E030030I06Rik, Slc38a10, Nsmce1, Atpsckmt, Ift22, Ovol2, Gpatch4, Kdm5d, Ptpn13, Ash2l, Sfxn4, Ighv15-2, Gm5447, Bag1, Zfp598, Pkp4, Nipa2, Snph, Patl1, Herpud2, Mrps15,
Prss36, Ctsh, Oca2, Shisa7, Slc39a4, Stxbp3, Tnip3, Dock11, Nudt16l1, Ccsap, Klf16, Akr7a5, Fam110a, Slpi, Slf2, Ppp1r8, Anapc7, Gsta4, Nuf2, Trp53i13, Tyrobp, Rps23, Adap2, Ndrg3, Nrarp,
Snx12, Il1rn, St18, Slc23a1, Sirt2, Agfg2, Cd180, Parp6, Cpa2, Klhl8, Slc24a3, Secisbp2, Gas2l3, Stxbp2, Sufu, Lrba, Ppm1f, Pter, Vax1, Fzr1, Arih2, Copb2, Ankra2, Rassf1, Atp8b4,
Pinlyp, Gm10642, Cybc1, Usp6nl, Elk3, Nphp1, Zbtb26, Parm1, Lsm11, Iqcf1, Rps7, Arhgap15, Eif4b, Rgl2, Tmem33, Tifa, Dis3l2, Slc4a1ap, Zfp263, Fam131b, Fxn, Dock9, Itih2, Cd93, Elof1,
Psmd10, Mad2l1, Gpi1, Aldh1b1, Smpd3, Use1, Spry1, Rhbdf1, Myl6, Rrp1b, Pecr, Zmynd10, Tomm22, Kif2a, Ist1, Anapc16, Decr2, St3gal6, Rwdd3, Parp16, Dipk1c, Ms4a6b, N4bp1, Acoxl, Kras,
Itga8, Asgr1, Ccl5, Appl1, Syt11, Usp35, Maip1, Metap1d, Fntb, Epsti1, Sntb2, Stim1, Mlh1, Ccdc92, Fut8, Cyp2d10, Tbc1d8b, Ube2n, Cxadr, Fbxo3, Rps27a, Fbxo42, Zfp326, Gm10717, Hes1,
Bscl2, Anks1b, Tmem248, Tal2, Irf9, Basp1, Barhl1, Dqx1, Styk1, Rdh16f1, Skic3, Afap1l2, Cyp20a1, Crebl2, Prr29, Flrt1, Nudt22, Hjurp, Cnksr3, Zbtb35, Pcnx1, Spmap2l, Psmc4, Ferry3, Atp6v0a2,
Acad8, Nox1, Skor1, Irf2bpl, Ramp3, Yap1, Uggt2, Fbxo7, Evi2b, Nfatc2ip, Slc9a7, Camk2a, Mphosph8, Sptbn4, Cobll1, Ciao2a, Zc3h10, Ctsw, Gm11733, Myg1, Cabp7, Hmox2, Alg5, Vmac, Ppp1r16b,
Mrpl27, Pea15a, Exoc8, Dhx16, Rundc3a, Tgds, Acsl3, Piga, Neurl1a, Ttc24, Lhx2, Cpsf3, Trat1, Cldnd1, Gm2a, Chd3, Kdg4, Map3k4, Scd4, Dnlz, Dok1, Ppat, Rbm17, Tyro3, Calm2,
Eml5, Rnf217, Samd8, Glcci1, Rmp64, Btbd16, Pcnp, Ncor2, Atp9b, Lime1, Dync2li1, Htr1a, Gm5444, Ift43, C1d, Tmem8b, Ccdc88c, Zfp267, E2f3, A4galt, Soat1, Hnrnpm, Camk1d, Mpzl2, Ap3m2,
Was, Slamf1, Top1, Blzf1, Wdr11, Fbxl14, Slc12a6, Ptrhd1, Dnajc12, Mtch2, Dlx6, Slco4c1, Ltv1, Smad7, Zfyve26, Scn3a, Pdxdc1, Iqgap1, Ccnt2, Nod1, Dnajb9, Prune1, Epha5, Cers2, Etv6,
H1f4, H3-3a, Mcm8, Scamp1, Paxx, Galr1, Helz, Dusp16, Polr3b, Smc3, Lyrm9, Dnah17, Unc45b, Pou2f2, Lipe, Zbtb40, Rfesd, Rpn2, Acd, Cntrl, Mark4, Gnb3, Bdh1, H2ac20, Cdhr4,
Fdxr, Gata3os, Acp1, Haus6, Zmynd11, Slx4, Mon1a, Gtf2h1, Ppp4r3b, Nek6, Gemin2, Eif3g, Cep44, Garin1a, Tex10, Aox3, Tmem101, Degs1, Tmem39a, Mgst2, Slc5a9, Jtb, Ccdc125, Ids, Ddit4l,
Clec2i, Srcin1, Nup85, Gm5464, Riox1, Dgcr8, Rpe, Hs3st2, Pex16, Slc35a4, Stox1, Fzd9, Klre1, Slc35g1, Ccl22, Pcdh12, Bpifc, Crtap, Cdc16, Foxk1, Eri2, Rnf123, Ccar2, Parpbp, Ubn1,
Ddx51, Mrps28, Ang, Rpl30, Slc2a8, Tmem60, Eloc, Enox1, Ttc13, Lcp2, Coq8b, Lyrm4, Vpreb3, Gpt2, Eogt, Cops5, Fam174a, Eif2ak3, Xylt2, Tbcc, Slc25a38, Pop4, Plekha1, Tipin, Insig1,
Hhat, Nap1l2, Hip1, Zfp697, Plagl2, Wdr35, Pbx1, Cpne1, Kctd12, Samd4, Atg7, Ube2j2, Gstp1, Slc4a8, Ppp1r26, Prmt2, Mosmo, Ifnar2, Gna12, Erln, Dync1i2, Slc23a2, Nr2f6, Arl11, Utp6,
Pias2, Nfrkb, Med9, Slc39a3, Atg16l1, Neurod4, Glrx3, Abi3, Mkrn1, Muc1, Hoxc8, BC024978, Dynlrb1, Snrpe, F2rl3, Slc25a13, Foxh1, Rplp0, Ifi35, Myh9, Cfap410, Zbtb16, Siae, Ikbip, Mif,
Men1, Mrps5, Ccnc, Cyb561a3, Ccl2, Lrrc15, Hdac1, Atp7b, Rab10, Kctd13, Rab8a, Gnb2, Gm28051, Ptma, Mcemp1, Fxyd6, Ushbp1, Cenpx, Mill2, Phc2, Acp3, Rbm27, Eml6, Sbf2, H2ac13,
Susd1, Zfp385a, Mfge8, Ugp2, A530084C06Rik, Rnf19b, Tmem87b, Thnsl1, Nusap1, Vps29, Zfp111, Htra2, Slbp, Dis3l, Fibp, Ube2w, Cdk10, Cyp1a1, Edc3, Pisd, Rad54l2, Fam98b, Sec11a, Tnfrsf9, Gmeb2,
Proca1, Tmem185a, Hmx2, Jak1, Mtch1, Traj21, 9930111J21Rik2, Ppp1r3c, Zfp369, Gm9903, Hsdl2, Arnt, Cpt2, Fam219a, Arx, Scgb1c1, Kntc1, Ncbp2, Gad1, Cfap206, Necap1, Ndufb10, Pfas, Siah1b, Gstm1,
Nckap1, Elac2, Fam174b, Golga1, Ccna2, Cdkl5, Hip1r, Ptgfrn, Rufy2, Or6b3, Itpa, Nsd2, Fbf1, Ctdsp2, Scara5, Atp8b5, Sirt1, Gramd1c, Plcg2, Cimip3, Gfra1, Sdhc, Rtn4, Arfgap1, Togaram1,
Vma12, Ift57, Arhgap1, Washc1, Agpat2, Pds5a, Nckap5, Nid2, Egfr, Ptch1, Gpr160, Farp2, Snrpa, Fundc2b, Mtfmt, Leng1, Ltb, Ccdc112, Ctdspl, Mgst3, Stk4, Gigyf1, Cdk9, Tcf3, Hspa14,
Oscar, Smarcb1, Hes5, Hspa5, Rgma, Cdkl2, Hsh2d, Riok3, Lman1, Cenpq, Dusp8, Slc9a8, Iqcg, Crocc, Tmem245, Gnptab, Trim72, Vps51, Mier2, Cox6b1, Sel1l, Foxc1, Marchf5, Zfp219, Cfap46,
Polg, Ergic2, Aimp1, Dis3, Ttl, Inpp5k, Gria3, Dffb, Tmco1, Trbj2-1, Slc44a1, Mycbp2, Sh3bp5l, Zfp956, Krtcap2, Samd14, Mmgt2, Cmtm6, Tcf12, Relch, Gm11172, Bcl9l, Naxd, Adarb1, Brd4,
Pdgfra, Ncdn, Zfp414, Gnaz, Tmem266, Fcmr, Dagla, Rnf11, Csta2, Slc14a1, Alkbh6, Cd5l, Slc37a1, Klhl14, Scmh1, Arpc5, Ncmap, Ireb2, Gm3336, Ufl1, Vps37d, Ing3, Sprr1a, Trpt1, Micu2,
Uqcc3, Zbtb11, Cenpi, Maml1, Ift70a2, Aagab, Niban2, Mettl4, Flna, Hic1, Aldh18a1, Kcnc3, Tbc1d14, Ctif, Bloc1s4, Tstd2, H1f8, Mapk12, Ascc3, Gtf2f1, Cox6c, Pmm2, Nsfl1c, Tmem183a, Kif15,
Fbxo27, Nop10, Cryzl1, Tspan5, Hmgb3, Mapkap1, Naxe, Pglyrp2, Npas2, Irak3, Angel2, Sstr2, Cybb, Ccn4, Rps11, Syngr1, Prrg1, Lactb2, Rbbp6, Ache, Pacs1, Mynn, 4930579F01Rik, Cmya5, Rorb,
Cxcr1, Cep350, Samm50, Snx19, Raver1, Ehd2, Defb1, Mfap1b, Nkx1-2, Atp6v1g2, Xntrpc, Mxd3, Prss46, Mycbp, Bhlhe40, Taf5l, Ppp2r3c, Hltf, Ndufaf3, Drap1, BC051142, Rpusd4, Mmgt1, Gabarapl1, Onecut2,
Slc16a6, Col1a1, Bag2, Mpl, Selenom, Ppm1l, Slc25a14, Psma4, Ier2, Cxcl10, Ap1g2, Helq, Phldb1, Dlgap4, Baz1b, Vamp4, Sgo1, Gsto2, Man1a2, Srrm3, Scamp2, Lypla1, Top2a, Pitpna, Aipl1,
Cpap, Prg4, Jmjd8, Fem1c, Prelid1, Prcp, Parva, Rpl32, Ddx25, Nnt, Aqp11, Ppp2ca, Cipc, Pdcd6, Cldn12, Meiob, Hps1, Asphd1, Madd, Stfa2, Ing1, Rft1, Arb2a, S100a3, Pou3f2,
Plin2, Fam20a, Cox5a, Dbnl, Cyp4v3, Kat2b, Snap47, Fhl2, Tmod3, Armh1, Ppp2cb, Alpk3, Hinfp, Magoh, Trim34a, Brme1, Kcnh6, C1galt1c1, Cep68, Calcrl, Rgs9, Atf1, Slc68a1, Cyria, Appbp2,
Bicdl2, Il10, Wdr37, Gins2, Tmem65, Antxr2, Brsk2, Cyp21a1, Ddx21, Shox2, Zbtb43, Acss2, Chrna9, Ankrd13a, Inhbe, Baiap2, Ldha, Coa7, Fes, Spi1, Phf24, Tln2, Med12l, Rps8, Trim17,
Kcnh4, Pla2g1b, Aifm1, Fmnl1, Coa6, Naa50, Gadd45b, Mfsd12, Samtor, Lipg, Nrn1l, Wdr95, Fv1, Prepl, Nsg1, Brwd1, Parp12, Golm2, Parp11, Dffa, Hmgcs1, Lancl2, Tmem107, Trbj1-2, Pop5,
Ankk1, AW554918, Ccer2, 4933427D14Rik, Traj42, Ighd1-1, Fuca2, Pyroxd1, Nckipsd, Fpgs, Wwc1, Pick1, Mtfr1, Rdh13, Ppp2r5b, Tia1, Eif5, Pafah2, Etaa1, Nars2, Dpysl5, Tcam1, Rhbdf2, Msh2, Catsperd,
Abraxas2, Nfib, Ppib, Tiam2, Rpl6, Samsn1, Foxd2, Zfp687, Ptms, Gja1, Esr2, Il21r, Myef2, Acox3, Lmbr1l, Bmper, Pmpca, Gpc2, Baalc, Fads2, Nme8, Rbak, Zfp622, Nav3, Gm43302,
Supt7l, Hivep1, Zfp451, Zfp704, Jag2, Pelo, Cdk4, Cs, Zfp300, Phrf1, Arglu1, Wdr59, Rpl18a, Mier3, Dcaf6, Eif2ak2, Dennd5a, Pgk1, Dnmt1, Luc7l, Sptbn1, Nova2, Arl5a, Nme6, Ccdc15,
Tspyl1, Cebpz, Map3k15, Stxbp5, Alkbh8, Rrp12, Selenop, Mettl2, Lin9, Ngef, Gm9922, Rnf215, Spsb3, Kcng3, Gabpb1, Pak3, Pde7b, Speer1j, Lrrc78, Saysd1, Tmem167, Opa1, Dus3l, Polr3e, Zfp36l2,
Cmtm2b, Stx8, Tm2d2, Il23r, Amdhd2, Hp1bp3, Slc36a2, Reck, BC034090, Ppara, Pafah1b1, Mpo, Rnase6, Cks1brt, Tnfaip1, Tmem217, Pnpla6, Armh3, Pcbd1, Mmadhc, Cstf2, Lias, Top3a, Skint1, Slc12a2,
Rhou, Lmo2, Rag2, Mdh1b, Msl1, Vps36, Tssk6, Cdc14b, Vps33b, Derl3, Rc3h2, Akt1, Pdlim2, Baiap2l1, Rcl1, Zfp788, Prx, Adh1, Rgl1, Dapl1, Ech1, Mad2l1bp, Six4, Arpp21, Tbl3,
Rbck1, Ankrd13b, Acss1, Siglecg, Klrc3, Cenpm, Pam, Slc7a6os, Pold4, Asb4, Fahd1, Nup160, Wdr38, Peds1, Plekhm2, Pdss2, Gcnt2, Phf11a, Gdap2, Sowahc, Hgsnat, Gm20708, Cby3, Gpat4, Tesk2,
Chdh, Nr1d2, Elf5, Tm9sf2, Aldoc, Gch1, Ier5l, Atad5, Rbm8a, Cmpk2, Pik3r3, Hif1an, Rom1, Bcl11b, Sult2b1, Mttp, Oas1c, Ube3d, Tbc1d2, Zfp93, Krit1, Isyna1, Prkar1a, Cysltr1, Epm2a,
Tbc1d13, Ubl7, Rwdd2b, Syt7, Gphr, Cmtm8, Ndel1, Trim39, Mgat5, Ada, Ap4b1, Syn3, Aamp, Abce1, Cwf19l1, Stbd1, Zfp229, Rcc2, Tex14, Ldaf1, Acaa1a, Ddx18, Lmbrd2, Ckb, Dlx2,
Ramacl, Fscn3, Nxph3, Mrpl32, Srsf1, Swt1, Prpf6, Ddx31, Stn1, Abt1, Rabepk, Nab2, Trnau1ap, Zfp322a, Ncbp1, Map1lc3b, Echs1, Irf1, Gak, Lsm14b, Traj49, Gng4, Hes6, Ccdc39, Dennd4b,
Bbx, Parp3, Fastkd1, Khdc4, Smad9, Nfkbib, Sgsh, Lrrc75a, Gga2, Polr3k, Micu3, Dnah6, Rad51c, Fmr1, Zfp524, Mlf2, Ttyh2, Brf1, Tatdn3, Nectin2, Nme3, Otud3, Gm10549, Zcchc7, S100a1,
Efhb, Or10j5, Zic4, Zfp839, Rbbp7, Dgat2, Dut, Card19, Cfap69, Klf11, Atp5if1, Pcp4l1, Tmem219, F3, Yrdc, Neurog3, Abraxas1, Mospd2, Jsrp1, Wdpcp, Lrrc66, Tbc1d25, Jaml, Srgap3, P2rx1,
Dnajb2, Sft2d2, Calhm6, Mllt10, Gsto1, Zfp367, Plcxd1, Arsg, Zfp935, Milr1, Hps6, Wnt10a, Plpp3, Nol10, Pitx3, Nebl, R3hdm4, Anapc1, Agap1, Psmc2, Clcn2, Ccdc106, Zfp407, Taf6l, Cd2ap,
Washc2, Selenof, 3110001I22Rik, Fdft1, Prdm9, Tbck, Neurl3, Klk6, Snx10, Cers5, Napa, Abra, Timm10, Uvssa, Ikzf2, Abhd16a, Usp18, Ddx20, Pask, Mien1, Mtmr3, Rimkla, Noc2l, Tle5, Gm10190,
Kcnn2, Mafk, Gstt2, Coxfa4, Plk2, Birc5, Elavl2, Abca1, Gprasp1, Mthfd1l, Tecpr1, Ing4, Nsl1, Pja2, Tpcn1, Derpc, Insm1, Anxa4, Anp32a, Rdh11, Plcl1, Ubxn2a, Zfp595, Rfc3, Kifc2,
Dnm1l, Fgf18, Zfp558, Senp6, Entpd5, Pcgf1, Cd2, Tlnrd1, Celsr1, Lgi3, Git1, Arid2, Rbmx, Cfl1, Lmtk2, Lamp1, Thoc1, Sppl2a, Snap29, Pecam1, Myh13, Lrch1, Cep162, Bub1, Prkcb,
Wnt9a, Ms4a4c, Eif3d, B4galt1, Btrc, Elf4, Cab39, Gbp4, Emc2, Zfp944, Sun1, Pitpnm2, Trib3, Leo1, Chac1, Slfn2, Igkj4, Ipo7, Adamts7, Ghitm, Lrrc2, Hoxb1, Ly6k, Snapc3, C2cd2l,
Lrrc40, AB124611, Glis1, Trbv31, Rdm1, Ccl26, Gpr156, Snai1, Tgoln1, Septin7, Tcp1, Ipo11, Magi2, Ddr1, Slc43a1, Snrpb, Cox18, Trpv3, Fbxo44, Mea1, Gmps, Ighv14-3, Ctr9, Ttc38, Homer1,
Zdhhc17, Lsm14a, Sgms1, Tmem40, Pcx, Nbdy, Fbxl5, Tmem97, Tshz1, Znhit2, Yars1, Spaca3, Pmvk, Abcg1, Scaf8, Tnfrsf11a, Polr2d, Zfp398, Urgcp, Gorasp1, Epb41, Coq5, Adsl, Card6, Thy1,
Cuedc1, Ikzf3, Atrn, Mageb3, Ramp1, Barhl2, Rtl6, Smim22, Lrrc63, Puf60, Tbc1d15, Stard3, Zfp740, Sppl3, Rnf183, Pm20d2, Tvp23a, Hoxa4, Cped1, Usp36, Sh3pxd2a, Grk4, Rai14, Smyd1, Mfsd11,
Mast3, Arfrp1, Brip1, Itgad, Crppa, Ttc4, Shmt1, Ggta1, Wars1, Zzz3, Cstdc2, Acsl6, Trbj1-4, Ttc21b, Ttc39c, Ticrr, Gm28047, Chac2, Srsf6, Ston2, Iqank1, Mark2, Mmp17, Pdpr, Map2k6,
Erp29, Trim69, Spats1, Prop1, Gm20479, Kif5b, Eif5a, Man2c1, Sh3gl3, Cap1, Polr3h, Fcho2, Capn7, Rbm11, Ntn3, Endog, Znhit3, Rpp25l, Trgv6, Lax1, Apln, Traj20, Drosha, Eif2b2, Trappc2l,
Pate2, Htra1, Cyb5a, Dync2h1, Tars2, Usp34, Tenm4, Il6st, Atp5po, Lrpap1, Usp1, Rnf113a2, Pitrm1, Psmc3, Sema5a, Tnfrsf8, Tbc1d22a, Taf5, Txn2, Atp6v1h, Ski, Pcgf6, Efcab7, Nup42, Sharpin,
Pros1, Prkcq, Cldn14, Acad11, Hes2, Rad54b, Ttc3, 2410002F23Rik, Fbln1, Slc25a4, Grm6, Nop53, Ugt1a6a, Strip2, Rap2a, Gm9837, Stx17, Naa10, Zfp174, Prkag2, Hint3, Slfn8, Nsa2, Nudt9, Ankrd10,
Itgb1bp1, Pofut1, Zfpl1, H1f1, Adat2, Dnajc17, Lyl1, Tceal9, Sf3b1, Dll1, Cdk11b, Rbm12b2, Gopc, Slc25a3, Nceh1, Cenpe, Tasor, H2bc7, Zfp146, Pxylp1, Snd1, Fadd, Apc2, Acaca, Entpd7,
Rps6kb2, Fhod1, Cnnm2, Tnpo2, Prr5, Gde1, Txn1, Lrrc27, Fam234a, Lpcat2, Pfn1, Eif2d, Gm10797, Pced1a, Fbxo36, H2ac15, Ppp3r1, Ccdc87, Snx13, Pakap, Spta1, Cdc27, Pja1, Mras, Tbx2,
Msantd2, Vwa3b, Podn, Haus4, Ankrd42, Dbp, Leng9, Sugp1, Macir, Opa3, Lyst, Smarca5, Wdr41, Chchd5, Gnb1, Gpr19, Ube2i, Bloc1s6, Hikeshi, Cct3, Acot13, Wdr83, Synpo2l, Dctn2, S1pr1,
Igbp1, Mettl26, Actg1, Als2, Il18r1, Rmnd5b, Selenos, Nipa1, Acvr2a, Creb3l1, Lrrc41, Taf1a, Rps26, Pgpep1, Gm3604, Rbfox2, Cyth3, Klrc2, Palld, Sh2d1b1, Ufc1, Hfm1, Capn5, Tcaim, Nek4,
Kcna7, Rbm48, Or10aa1, Pamr1, St3gal5, Pip4p2, Prrt4, Polr1h, Grxcr1, Add1, Prnp, Coro2b, Ptpn4, Rsf1, Csnk2a1, Sccpdh, Pspc1, Cdnf, Mmp25, Tmem126a, Gsdme, Zfp275, Mx1, Sel1l3, Iqck,
Pwwp3a, Il12rb1, Lrig1, Tti2, Prr36, Ccnb1, Cplx3, Zpbp2, Gm10800, Slc7a4, Rsad1, Dnajb6, Ccl27a, Orai1, Rnasel, Atp9a, Anapc5, Sar1b, Smu1, Capza2, Mcub, Gpr132, Ms4a7, Tulp1, Mov10,
Tmx2, Klhl36, Dnai7, Dpy30, Tom1l1, Cklf, Idua, Gmds, Lyrm7, 4833439L19Rik, Stx1a, Hoxb4, Pilra, Or52b3, Nudcd1, Ints13, Mafb, Ppp1r14b, Ssc5d, Stab1, Dimt1, Slc12a5, Mrpl39, Mcur1, Rpn1,
Gm26566, D930048N14Rik, Unc5cl, Pald1, Zfp65, Kcnq4, Zswim4, Ttc9c, Olfml3, Syngr4, Aph1a, Taco1, Stard10, B9d2, Fggy, Gpx4, Cds2, Dlg1, Dcaf1, Ttll13, 2700049A03Rik, Ap2a1, C2cd4b, Fam227a, Tmtc3,
Hs2st1, Retreg2, Rnf169, Abracl, Rbm4, Rpl17, Lig4, Tnks2, Samhd1, Rims3, Sbno2, Med6, Klrd1, Nxph1, Lrrk2, Grhpr, Tango2, Taf3, Pusl1, Lpar2, Nup35, Clns1a, Arhgap24, Atp5mc2, Arid4a,
Frat2, Xkr5, Apex2, Cep83, Septin11, Actl6a, Drc10, Aurkb, Bcap31, Ddah2, Zfp668, Ccng1, Gfod2, Taf9b, Mmachc, Paox, Garnl3, Gpatch1, Fbxo38, Med13l, Zfp825, Serpinb6a, Perp, Mid2, B4galt6,
Ndufa3, Lysmd2, Txndc16, Srrt, Psmb4, Lsp1, Ccnjl, Rbm12b1, Ak3, Dnai3, Emc9, Mgat4a, Arih1, Ubl4a, Med13, Cdk5r1, Vezf1, Rps14, Tmem80, Cebpg, Prpf18, Rhcg, Znrf2, Tespa1, Stard9,
Suv39h1, Dnajc6, Psmd4, Atp5mf, Pex1, Srgap2, Syt14, Cpsf6, Gcn1, Zfp148, Parp2, Pnkd, Sox12, Cxcl17, Mdc1, Nkd2, Trav1, Nbl1, Arrdc2, Erich1, Rxylt1, Necab3, Acvrl1, Or52d1, Tead2,
Kdm6a, Cd300a, Sh3gl1, Cd8b1, Btbd6, Plcl2, Cgn, Tpd52l1, Gphb5, Cpe, Dcst1, Exph5, Prkch, Zc3h7a, Tmem74b, Pip5k1b, Aatf, Zfp952, Cep72, Gcfc2, Zfp868, Nmb, Ca12, Traj32, Ampd2,
Lpar1, Itprip, Slirp, Fbxo30, Xpo4, Dhfr, Dynlrb2, Coq9, Klc1, Ascc2, Slx4ip, Gm28053, Ppip5k1, Kbtbd6, Ibtk, Pdgfb, Ypel5, Atg14, Elovl1, Cyhr1, Tpp2, Chtf18, Map2k4, Lrsam1, Dock10,
Syt6, Tlcd4, Ldb1, Ncoa4, Mtcp1, Prkcz, Hdhd3, Slc16a11, Def6, Gpr3, Pard3b, Ccdc71, Sms, Ankrd63, Zfp260, Neurl1b, Ppargc1b, Oxct2a, Tph1, Litaf, Nop9, Mtbp, Cilp2, Chpf2, Chd2,
Sertad2, Cstb, Wdr53, Lrrc49, Pigk, 1700069L16Rik, Dctpp1, Chaf1b, Vps16, Pip4k2b, Lrrc37, Pabpc1l, Tm2d3, Ebpl, Dck, Etf1, Naa12, Alad, Ppp1r9b, Rac2, Fau, Dph3, Mamstr, Patz1, Lair1,
Zfp207, Plagl1, Ssbp2, Ccdc180, Mctp2, Snx27, Dio1, Rsph14, Pfkfb2, Stx7, Grk2, Hsd17b12, Polr2b, Cntnap1, Dbx1, Gatd1, Hk1, AW146154, Rgmb, Aebp1, Kcns2, Gars1, Gfra2, Tpi1, Ammecr1,
Foxred2, Tmod4, Snx14, Phka2, P2rx4, H2bc18, Marveld2, Rem2, Isoc2b, Map1b, Sgsm2, Ptov1, Ltbp2, Med15, Traf3ip3, Rdx, Pno1, Scn1a, Plce1, Nucb1, Cd6, Zfp418, Zfp747, Vegfa, Spc25,
Wdr75, Sectm1b, Rnase12, Ufd1, Mterf2, Cib2, Cse1l, Gm11175, Eva1b, Birc2, Gemin6, Cd53, Cars2, Ighj2, Gna14, Trim41, Cables1, Sec61g, Hbs1l, Rfx4, Rpl28, Mreg, Dlx4, Tbx18, Wapl,
Dnaaf19, Bbs9, Foxb2, Crtc1, Mcm3ap, Maf, Erlin2, Mmp9, Chd4, Dtd1, Catsper2, Nol12, Chit1, Mrpl54, Plin3, Qrfp, Tmem169, Mis12, Aldh4a1, Nbas, Lclat1, Wee1, Brca2, Kcnk2, Optc,
Eif2s3y, Copg2, Kif26b, B3galt1, Nmi, Tmbim1, Cox17, Pdcd6ip, Uba2, Tomm7, Usp42, Zfp937, Iba57, Cbarp, Pef1, Ovca2, Cdin1, Raph1, Ppp1r21, Ltn1, Gbp5, Thbs3, Rab5a, Coxfa4l3, Nfkb1,
Rufy1, Pcyt1a, Extl2, Pmel, H2ac4, Alkbh4, Samd10, Rec114, Gm5134, Rhov, Kif22, Snx6, Specc1l, Rcan2, Ddit3, Cldn4, Slc71a2, Nacad, Fam219b, Usf3, Fbxo25, Lrrc8d, Nmrk1, Gstm4, Fam167a,
Lum, Lca5, Rev3l, Nol4l, Rsl24d1, Pet100, Zkscan6, Ctu2, Ino80b, Igkv10-96, Zc2hc1a, Chid1, Slc20a1, Stk39, Rab28, Gpr176, C1qb, Lins1, Eif3j2, Bcl2a1c, Bhlhb9, Arhgap36, Lmnb2, Rfc1, Rchy1,
Tent5d, Hace1, Nploc4, Ipo8, Gabra4, Zfp24, Smyd4, Abcg2, Armc10, Tcf7l2, 2010109A12Rik, Gm5431, Aptx, Spdl1, Foxj3, Prex1, Sox7, Grb10, Gm43738, Tigar, Prdm5, Erbin, Cenps, Adcy10, Itgav,
Cdkn1c, Dnajc28, Rngtt, Fam162a, Stat3, Tp63, Bag4, Cnot4, Adora3, Ccp110, Zc3h3, Drc1, Ect2l, Igll1, Ldlr, Arl2, Plekha2, Hmgn1, Ranbp10, Map3k5, Exoc5, Mtx2, Mylk, Wdr77, Gm11168,
Traf2, Fut4, Cdk2ap1, Ago2, Trip10, Lyz3, Gm7008, Vasp, Cep20, Traf5, Yaf2, Hddc3, P2ry2, Slc5a11, Klhdc3, Fgf13, Nav1, Xrn2, F2rl1, Fam241b, Mob2, Atp11c, Sfrp4, Spcs2, Galr3,
Atp5mj, Wdr47, Bloc1s3, Ttk, Ace, Cptp, Arv1, Elp4, Pcna, Eps8l2, Ggct, Map3k14, Kdm3a, Siral2, Sulf1, Wbp1l, Eef1akmt4, Ywhah, Ube2e2, Acbd3, Prps2, Rnf38, Phf11, Fam107b, Kars1,
Rsph9, Lonrf1, Haus8, Gtf2h3, Wif1, Ranbp3, Fbxo6, Mrpl24, Ldhd, Hap1, Dda1, Atg12, H2ac23, Niban3, Pik3r4, Itga6, Snrpa1, Wdr81, Glp1r, Slc2a3, Fbxw10, Flcn, Abl1, Ppdpf, Urb1,
Kcnq5, Rex1bd, Tpst1, Elovl3, Zdhhc7, Lman2, Kpna2, Fam168a, Nol6, Tal1, Rassf3, Zfp239, Osgin2, Rnf43, Apobec2, Myo19, Nop16, Ifit1, Pstk, Pacsin3, Prkar1b, Clu, Afap1l1, Palb2, Specc1,
Zgpat, Tm9sf3, Tfpt, Btla, Fbxl8, Kazald1, Rrh, Ppp2r3a, Iglj2, Spcs1, App, Ilrun, Hectd4, Timcc, Keap1, Edn3, Or52n4, Ntrk1, Zkscan1, Eva1c, Dedd2, Gm10721, Plcxd2, Phospho1, Rpl22l1,
Lonp2, Sec16a, Fgf2, Tma16, Senp5, Fam13a, Il11ra1, Gbp8, Unc93b1, Tmem253, Eno1, Znfx1, Grpel1, Map10, Map1lc3a, Cebpzos, C1qtnf12, Lztr1, Sorl1, S100a6, Gm10306, Ywhaz, Dram1, Cep104, Gtf2h2,
Tppp2, Mrpl40, P2ry1, Myom1, Ahsa2, Ccr6, Per1, Dip2a, Sobp, Tsc2, Dcaf12, Dtnbp1, A130051J06Rik, Tmed6, Parl, Ccdc150, Hrh3, Paip2b, D17H6S53E, Amn1, Stard6, Mylpf, Pcm1, Ntn5, Ctnnbip1,
Prkcsh, Mprip, Snx4, Shfl, Traj12, Tm6sf2, Olfm3, Ybx2, Ctdnep1, Hdac9, Lrrc46, Aasdh, Trak2, Mtmr7, Fbxo46, 2610318N02Rik, Dlg3, Arhgap9, Carmil3, Prr12, Rab8b, Atp6v1f, Sirpa, Uqcrfs1, Wdr24,
Esm1, Dop1a, Eef2kmt, Thap2, Trp53rka, Csk, Styxl1, Cul4a, Pomgnt1, Rbm5, Rpl5, Myrf, Cwc22, Strc, Cd160, Cops3, Ipmk, Itgb8, Rwdd2a, Hoxa11, Gdpgp1, Gm29427, Rxrb, Fam161b, Trappc10,
Abcc3, Kctd11, Nfatc3, Cnnm4, Rbms1, Apbb2, Ppih, Ung, Itpr1, Hmgb2, Diras2, Bccip, Tagap, 5730522E02Rik, 4930522L14Rik, Sp5, Trim14, Npas4, Isoc2a, Fcrl1, Prim1, Abhd18, Paqr3, Ptprc, Epb41l4b,
Dctd, Cuedc2, Uprt, Atp5mc3, Vti1a, Gm266, Lhx3, Taf12, Eme2, Mtdh, Sh3glb2, Rpl37a, Ttc39d, Plekhg1, Akr1e1, Exosc3, Ankrd53, Ift80, Dennd2c, Dnajc16, Peli1, Wnt6, Atad2b, Casp8, Gtf2a2,
Tfcp2, Ppm1b, Urod, Peli3, Shcbp1, Spmip7, Raf1, Tctn3, Matk, Ppp1r14a, Ocm, Zdhhc20, Ice2, Casp9, Trav6d-3, Zbtb42, Cog1, Gabrb1, Itsn1, Klf5, Pkd2l2, Dzank1, Nit1, Trappc5, Lif,
Fgf20, Faf2, Tango6, Hsdl1, Trpa1, Natd1, Spa17, Rpgrip1l, Garin5a, Polr1d, Usp43, Smg9, Cep120, Smad1, Ppm1m, Nfu1, Ermn, Ttc7b, Ppid, Hipk4, Dnaaf3, Stx4a, Fbxo22, Mfap3l, Tmed10,
Rpain, Zfp846, Dennd2d, Yipf1, Gm20661, Prmt3, Cep126, Med24, Depdc1a, Vwf, Armcx5, Twf2, Tcea1, Arhgap29, Hexa, Wiz, Atp5mg, Sema3b, Ppcdc, Flnb, Gstm7, Usp21, Sgta, H2-T22, Sh3rf3,
Mogs, Xkr8, Nlrp6, Nphp4, Siglec5, Snrk, Etv1, Clasrp, Mrtfb, Magt1, Man2b2, Npc1, Rapgefl1, Asns, Scin, Pfdn2, Rab1a, Pgap3, Myo1c, Ms4a5, Map2k2, Mta3, Cnot6, Smagp, Trpm4,
Bnip3l, Rpa3, Lzts2, Polr1has, Arhgap26, Crybg1, Vps13c, Adam9, Bnc2, Anapc11, Hmgxb3, Tspyl3, Eaf1, Plppr2, Micall1, Mei4, Cib1, Zfp26, Kdm3b, Zfp943, Dusp23, Clstn1, Pip5k1c, Adra2b, Wdr33,
Dmxl2, Clhc1, Bcas3, Irgm2, Ntan1, Arrb2, Utp4, Nxt1, Zfp422, Dnajb14, Wfs1, Arhgef17, Tmed5, Hipk3, Fpgt, Sox17, Serf1, Msh3, Mtmr12, Srp72, Rell1, Sap30, Iigp1, Pih1d2, Hook1,
Cdk5, Plekha3, Glce, Cd36, Serinc5, Uqcr10, Scg2, Abcb7, Cant1, Tspyl2, Amz2, Acaa2, Fam47e, Ighv5-6, Hadhb, Ercc2, Zfp959, Mppe1, Smg8, Crtc2, Ago3, Ngdn, Epg5, Tlr2, Ighj4,
Meig1, Gart, Icam5, Igkv3-12, Ppp3cb, Trac, Ice1, Psd, Adat3, Trappc11, Fbln5, Mterf1a, Hadh, Tmprss7, Mrm2, Kif14, Pdcd10, Arrdc3, Evi2a, Ecd, Ubxn8, Yju2b, Fam216a, Defb47, Synj2bp,
Mrfap1, Htatip2, Klhdc1, Cd3e, Ptcd1, Or51a10, Hgfac, Ces2c, Zbbx, Rnf170, Fmo1, Coq10b, Rbmxl1, Rnf182, Casd1, Psme3, Ppig, Urm1, Chchd7, Kctd5, Purb, Suco, Stim2, Islr2, Usp33,
Brat1, Acot6, Zbtb34, Cacng3, Npr1, Cdkl1, Sla2, Rer1, Klf10, Ints8, Sarnp, Kif23, Ddx56, Mex3d, Tlr9, Gna11, Gast, Mapk4, Lgals1, Mbd2, Ccl12, Akap10, Lrrc47, Npl, Phtf1,
Trabd2b, Ggt1, Elf2, Tfpi, Hmg20b, Tet2, Zscan26, Bltp3a, Borcs7, Zfp811, Cul1, Usp20, Sipa1l1, Dpysl3, Ppme1, Grwd1, Smpd5, Atad2, Diaph2, Mcoln2, Ttpal, Ccdc47, Hnrnph3, Edc4, Fam110b,
Depdc5, Slc9a5, Myo1h, Atoh7, Lrpprc, St7, Mbnl1, Rfng, Smim30, Dll3, Ly6m, Arhgef2, Rph3al, Atp6v0d2, Tent2, Wwtr1, Dpp7, Stard4, Tubg1, Rab5b, Hrk, Hist1h2ap, Spata18, Rragc, Tmem14a,
Tex19.1, Prdm4, Wnt1, Tomm40l, Harbi1, H2bc4, Golt1b, B4gat1, Coa3, Ccdc18, Txndc11, Terf2, Igkv10-95, Gmppb, Kif20a, Nat10, Ciz1, Ccdc73, Ddx49, Fam221b, Calr3, Vipas39, BC035044, Kcmf1, E2f8,
Akap5, Filip1, Zdhhc1, Lrrc61, Gmnn, Gfap, Arl1, Spag9, Jph1, Pptc7, Selenot, Fam178b, Kcna2, Rasgrp2, Efr3b, Fchsd2, Pdgfa, Grin1, Prlr, Cop1, Atxn2l, Tmem116, Dlec1, Il7r, Zfp677,
Efr3a, Trbj2-7, Reep4, Gata3, Clec4a3, Btnl10, Dna2, Crat, Ryr2, Asl, Rabggta, Snw1, Endov, Tacc2, Sgpl1, Itprid2, Pacrgl, Cyfip1, Zfp426, Pcbp4, Stc1, Smad2, Fuz, Cdk7, Prss57,
Zfp84, Paip1, Fez2, Fpr2, Xrcc1, Ssr4, Gm17535, Casp1, Nup88, Cdc20b, Rpl13, M6pr, Dlg4, Snu13, Sema4a, Tsku, Ercc6l, Caskin1, Dyrk2, Adamts6, Mast1, Gnl2, Mrpl53, Ralgds, Rnf149
